Organism: Homo sapiens
Source: ChEA3, ARCHS4 co-expression library
Content: the 300 genes whose expression follows the factor's most closely across public RNA-seq samples

Co-expressed genes (300):
GLT6D1, TNRC18, KMT2D, NCOR2, CDC42BPB, SEC16A, INPPL1, TRRAP, TLN1, AKT1, PRRC2B, SRRM2, PIEZO1, ZNF185, RAI1, USP32, ANO6, ATN1, PLXNB2, GSE1, MAVS, PTGS1, MED13L, MEPCE, SRCAP,
INF2, PCNX3, ARHGAP35, MTCL2, TBC1D9B, ULK1, FAM120A, CIC, RUFY1, MYO18A, GTF2I, PRRC2A, PRR12, WNK1, HNRNPUL1, IGHD1-1, IGHD1-14, IGHD1-20, IGHD1-26, IGHD1-7, IGHD1OR15-1A, IGHD1OR15-1B, IGHD2-21, IGHD4-11, IGHD4-17,
IGHD4-23, IGHD4-4, IGHD4OR15-4A, IGHD4OR15-4B, IGHD5-12, IGHD5-18, IGHD5-24, IGHD5-5, IGHD5OR15-5A, IGHD5OR15-5B, IGHD6-13, IGHD6-19, IGHD6-25, IGHD6-6, IGHD7-27, IGHVIII-22-2, TRBD1, TRDD1, TRDD2, TRDD3, NMTRS-TGA3-1, TRIM60P10Y, ELOCP4, CMTM5, YWHAEP2,
IGHD3OR15-3A, IGHD3OR15-3B, MTPN, KRTAP5-14P, ELOCP13, TSPY21P, CXCR2P1, NFIC, MTND3P3, ITGB3, PTPN18, HIPK1, ZMIZ1, TUBB1, CAVIN2, TSPY16P, TAOK2, MIR1199, BCAS3, HCFC1, IGHD2OR15-2A, IGHD2OR15-2B, MLXIP, PKD1P1, TREML1,
ELOCP9, MINK1, CAPN1, INTS1, SP1, ZNF217, GP1BA, MGAT4B, MARK2, SLC24A3, RGS18, ANKRD52, CELSR2, CPT1A, BCL9L, RAB31, CDY8P, EEF1A2, MTND3P20, BTBD2, PSMB1, ZNF512B, FBRS, CHD3, SKI,
FBRSL1, TOM1L2, SUPT6H, ZFAND3, KDM1B, TPCN1, ARF3, AQP10, STRN4, LIMS1, PPDPF, HUWE1, GM2AP1, CTDSPL, MAX, SMARCD2, IRS1, PACS1, ARHGAP6, VCL, DVL3, ACIN1, NUMA1, P2RX1, SH3BGRL2,
F13A1, ERGIC1, EIF2AK1, TICRR, TUBA8, SH3GLB2, TMEM164, PTCRA, RXRA, ARHGEF11, PRKACA, MFAP3L, LY6G6F, RAP1A, MEF2D, CREBBP, POM121, ZNF664, UBE2H, BLTP2, PSMA2, IGKV2D-36, GNB2, NCOA3, GRINA,
CICP14, FOSL2, ALOX12, EP300, PPP6R1, SELP, MPRIP, DNM2, CCDC92, ZNF865, TRIO, UBR4, DDX11L9, TSPAN9, GP9, CACNG4, SULF2, MLLT1, BMP6, RERE, FRMD3, MROH1, CERS2, GPR107, DDX11L10,
PRKAR2B, UPF1, CRIPTOP1, KRT80, MINDY1, CABP5, GIGYF1, KDM5C, REPIN1, PSMA3, PACS2, MSI2, CAPNS1, TOMM5, ACRBP, ZMIZ2, ELOVL7, NFE2L1, SUMO1, BRK1P2, PPBP, PIP5K1C, NDUFB8, MAP3K7CL, LRP1,
NSD1, SSH3, USP9YP24, NDST1, HIPK2, ATXN2L, MTA1, TGOLN2, SCRIB, WBP2, ESYT2, HNRNPUL2-BSCL2, SPTSSB, TRIM37, TEP1, RAB5B, GNAS, WDTC1, ZBTB4, PRPF8, HECTD4, SNRPD2, KIF13A, EEF1E1, SKAP2,
CTSA, IGHVII-67-1, NT5M, GGTA1P, PPP1R12C, ABL1, KMT2B, SSBP1, ATP2A2, CSDE1, ITGA2B, LARP1, PF4V1, ZNF609, ADCY6, RAN, SNN, GNB1, MACROH2A1, ATP11A, MYH9, LAMA5, ABCC1, TRAF7, LTBP3,
ZER1, USP17L2, ELOCP10, ELOCP34, MAPKAPK2, MXD4, CLEC1B, DAB2IP, SRP9, MARCHF2, SNRPG, SLC10A3, KMT2C, NOTCH2, TET3, SMIM5, CPSF1, PACSIN2, CIZ1, NCOA6, MRPL13, LENG8, DYNLL2, MADD, UBE2V1P7

Transcription factor: CUX1 (cut like homeobox 1)
